LTB (Homo sapiens): relations recorded in MSigDB transcription factor motif sets

LTB has its expression controlled by CEBPA; ETS2; FOXF2; HNF4A; REL; RELA; TCF3.